Compound: QUINAZOLINONE
Species: Homo sapiens
Database: Probes & Drugs

Targets (7):
- PARP1 (poly(ADP-ribose) polymerase 1): biochemical pActivity 5.02
- FFP: biochemical pActivity 4.1
- ALOX15 (arachidonate 15-lipoxygenase): biochemical pActivity 4.4
- CA9 (carbonic anhydrase 9): biochemical pActivity 4.8
- PARP2 (poly(ADP-ribose) polymerase 2): biochemical pActivity 4.59
- TNKS2 (tankyrase 2): biochemical pActivity 4.05
- CA12 (carbonic anhydrase 12): biochemical pActivity 4.98
